Set: BCPAP
Species: Homo sapiens
Database: Harmonizome dataset COSMIC Cell Line Gene Mutation Profiles
Description: Human papillary thyroid carcinoma derived cell line. (BRENDA Tissue and Enzyme Source Ontology, BTO_0004736)
Set type: cell line
Association: gene-cell line associations by mutation of gene in cell line
Measurement: gene mutation by data aggregation

Genes (363):
CRELD1 EML4 KIF5A EPB41 TCP10L DOT1L LAMB3 RNF144A ANAPC4 COQ8B FAM13C SMARCC2 SMPD1 PRSS2 ALPK2 ABCA13 RAB23 IQCN SVEP1 FAN1 DCHS2 CCDC180 ZNF90 FTL PXN
SEC24C HLA-DRB5 ZRANB3 NECTIN4 ZNF300 DNAH6 OR4C46 FH DNAH1 ALS2CL NLRP5 GPR68 SRM TMEM25 MYO1D FBLN2 TLCD5 ZNF253 CSF2RB MANSC1 STARD8 MPST ARHGEF19 PRDM9 OR14A2
MUC3B L2HGDH CYP26A1 PROS1 ATP8B2 PNLIPRP1 OR13C8 UGT2B4 NFYA ANK3 PLEKHH2 DDX21 SIPA1L3 FAM153B ZSCAN5DP ANKRD30BL CARD6 CEACAM1 LRRIQ1 PAQR4 TMCC3 OR2A7 BLTP2 DOCK4 THOC6
BIRC3 ADCY9 ROBO1 REL INTS11 VWA5A OR2C3 WDR27 SPEM1 H2AC8 ZNF626 LAMB2 ITGA7 KEL PADI1 ASAP3 EPHB3 DTYMK GPR135 CCDC158 XPO1 RAPGEF4 EIF4G1 ELP1 RARB
LOXL2 MUC17 PXDNL LIPE PARP6 TBX4 RHOT2 ARHGAP30 TANC1 KRABD2 CEP350 GPR143 CHSY3 MOCOS MIER3 MED26 DDX1 OR2V2 SIPA1L2 FURIN TTN ZNF638 BRAF LPA SLC4A3
CLEC4F MORN1 QSER1 DNAJC6 SPTBN2 ABCB6 EGFL8 STN1 KRTAP1-1 ZNF165 FAT4 NR4A3 STAMBPL1 SPTAN1 FREM3 NIFK MRPL14 DIS3 UFSP2 CALML4 KSR2 KCNB1 THAP8 CCT3 MAFB
AARS1 TBC1D8 NHLH1 IGFN1 APC CEACAM8 OR11L1 CPAMD8 LZTS2 TP53 OBP2B EMILIN3 BTN2A2 EP400 SELENOV PLD3 IFT57 PRH2 JAK3 CDAN1 RYR2 CCDC57 WDR36 DIP2A ARHGAP9
SCGB1D4 NCKAP5 MEIS1 PCDHB13 CHP2 MAST3 C6 BCAM DDX54 MDN1 MGA PRDM16 AVIL NUCLEOLIN OSBPL6 SRP68 ELN ALG8 FRMD4B FANCA NAA25 PRRC2A SH3TC1 TLR9 WDR31
FAM47B BMAL1 ZNF594 SDHA OR5J2 PAICS ARHGEF10 ARHGAP35 RABEP1 GADD45GIP1 PANK4 ATAD2B GNE LMAN2L TAS2R1 TMED3 SLC9C2 RPL21 RNASE11 GULP1 ZNF526 SERINC2 KRTAP10-2 SLC9A3 DPEP1
MCM7 CUL5 SHCBP1L RPL22L1 FLJ45831 PDE3B NOP53 EVL DRD2 HSD17B2 PALLD ABTB3 CHERP SPTB CXXC4 ZNF202 FLNB UNC13C PLB1 ZNF267 ME3 MRPL11 ZNF287 PLEK TCTN1
ASPRV1 DMD SLITRK5 PAPOLG SLC25A10 DBT ANKRD6 BCOR LDLRAD2 ISLR2 SEC31B VPS37B EGFL7 SMAD3 PAPPA UNC13D SUPT3H SFSWAP CHMP7 CSF3R PLIN4 MUC3A WFS1 WDPCP CXXC1
GON4L RAB36 ALPI EZH1 ZNF518A MUC4 F3 TRIM41 RAB44 MTMR2 RGS7 SLC1A6 OR52R1 WASH4P LDB1 ABHD8 SRRM1 KMT5B AFAP1L1 SLC26A8 TCTN2 FABP4 KDM4C COL16A1 USP25
PCDHGC5 EPHA3 LRP1 CDK2 TRIM47 ADAMTS16 AARS2 RYR3 LEFTY2 ZDHHC11B COL11A1 CDH26 TTC16 ZNF566 USO1 PTCHD1 BMPER ADGRE2 TRPV4 KMT2D SLC4A11 CNTN4 TAF3 ANKIB1 SI
SMPD3 ADGRG1 WDR90 MXRA5 ISOC2 HOXA3 PGAM2 OLFML2B MAST4 L1TD1 IRS1 BPGM MYO7A SLC39A10 MAP9 MEF2D ZMYM2 NPFF PLEKHM1 ABCA7 C2CD3 OR2Y1 BUB1 ATP7B CUL9
ZFPM2 GALNT10 CHAMP1 MED28 ATP6AP1L RNF157 PALM2AKAP2 GBP3 XKR6 ANKRD27 PKP4 KCNH3 PCDHA2
